Organism: Homo sapiens
Source: Harmonizome dataset DISEASES Text-mining Gene-Disease Association Evidence Scores 2025
Set type: disease
Association: gene-disease associations from automated text-mining of biomedical literature
Measurement: association by text-mining

Genes (302):
KLK3, IL6, AR, IL1B, FOLH1, CXCL8, TNF, KLK2, NKX3-1, NGF, AMACR, IL10, PTGS2, CD4, IFNG, TMPRSS2, CRP, CCL2, MSMB, IL17A, TGFB1, TGM4, TAC1, PDE5A, IL2,
TLR4, CD8A, GSTP1, AKT1, TRPV1, ALB, IL1A, PTEN, SERPINA3, STAT3, CCL3, IL4, PIK3CB, PIK3CG, BCL2, PIK3CD, SEMG1, PIK3CA, PXDNL, PXDN, SP9, NFKB1, PSCA, TP53, CXCL1,
ESR2, IL18, ESR1, RNASEL, SP6, DLX1, FOXP3, PTPRC, INS, SLC39A1, GDF15, ADRA1A, CSF2, CASP3, GAPDH, HIF1A, HOXC6, MTOR, CXCL10, IGF1, HOXB13, ACTB, EGF, MMP9, AZGP1,
CDH1, CXCL12, SHBG, LTF, MAPK3, CD68, PRL, NFKBIA, MIF, GPX3, A2M, FN1, CASP1, KIAA1143, MYC, IL13, KRT8, BDNF, BAX, TLR2, MSR1, SRD5A2, CXCR4, HPN, GPX5,
GPX2, CD44, ICAM1, GPX6, GPX7, CCL5, CXCL5, GPX8, P2RX3, FGF2, BRCA2, CTLA4, OR51E2, CXCR1, NLRP3, ITGAM, CCND1, KRT5, CTNNB1, EGFR, FOS, SPOP, CYP19A1, KLK11, GPT,
UPK3A, TRPA1, CYP17A1, TLR3, CXCR3, SPDEF, GNRH1, JUN, ADRA1D, CHKA, PCNA, NLRP1, MYD88, NFE2L2, MUC1, AIRE, KIT, EPCAM, RASSF1, UMOD, BRCA1, VWA5B2, TACR1, DEFB134, MPO,
HMOX1, CEACAM5, CXCR2, MMP2, SRC, FGF10, EZH2, IL15, CCR2, SPINK1, ERG, BIRC5, CD274, AMBP, KNG1, TEX101, IGFBP3, ETV1, ACE, NOS3, FGF7, IL5, FOXA1, PERM1, CD86,
CD80, KITLG, SNAI1, PCDH8, ELANE, CCL4, IL7, TDRD1, PPIG, DNAJC28, GOLM1, CTRL, LEP, PAGE4, B2M, ANXA3, CHGA, BCL2L1, FGF9, ERBB2, RHOA, SIRT1, POMC, CD63, FGF8,
EN2, SLPI, CYCS, UPK1A, C3, FGF4, FGF3, FGF17, P2RX4, SPP1, FGF18, ACRV1, FGF22, FGF16, FGF6, FGF20, PECAM1, HSPD1, CD163, FGF5, SERPINA1, GRPR, IKBKB, HTR1A, KRT7,
AIF1, CASP9, GRP, CCL20, PRTN3, KRT18, ATP12A, ATP4A, ALOX5, JAK2, KLKB1, CCL11, FASN, PPARG, HSPA4, NTRK1, TMEM204, ERVW-1, STAT1, PIK3C3, AMH, CD9, PDILT, MGAM, ERV3-1,
ERVFRD-1, IDO1, HDAC9, OXT, CCR5, KEAP1, CDH2, KLK4, VIM, HTR2C, CASP8, CRISP3, P2RX2, PRM2, VCAM1, PARP1, SI, KRT14, AFP, FCGR3A, SNAPC2, TLR6, FCGR3B, ITGA6, TRPM8,
ITK, CXCL9, STEAP4, SYP, BCR, ELAC2, CSF3, NOS2, NUMA1, IFNA1, TRAF6, CCK, CA1, CAMP, SMAD4, GIMAP6, KLK1, PLG, CD276, CPA3, ACO1, ANXA5, PIN4, CLU, ANK1,
SLC45A3, ACO2

Gene list: Prostatitis
Infiltration of inflammatory cells into the parenchyma of PROSTATE. The subtypes are classified by their varied laboratory analysis, clinical presentation and response to treatment. (Experimental Factor Ontology, EFO_0003830)
